microRNA set: PSMD4
Species: Homo sapiens
Database: miEAA, miRTarBase mature

microRNAs (5):
hsa-miR-186-5p, hsa-miR-221-3p, hsa-miR-324-5p, hsa-miR-744-5p, hsa-miR-93-5p
